Organism: Schizosaccharomyces pombe
Source: PomBase single-locus phenotype annotations

Genes whose perturbation gives this phenotype (1):
- nda2 (tubulin alpha 1): nda2-KM52 (unknown, Not assayed or wild type, cell growth assay) PMID:6887245

Phenotype: sensitive to nocodazole
A phenotype observed in the vegetative growth phase of the life cycle in which cells show increased sensitivity to nocodazole. Cells stop growing (and may die) at a concentration of nocodazole that allows wild type cells to grow.
Identifier: FYPO:0001702
Synonyms: hypersensitive to nocodazole; sensitive to nocodazole during vegetative growth
Parent terms: is a increased sensitivity to chemical during vegetative growth
